GO term: monoatomic cation transport
Species: Escherichia coli K-12
Database: Gene Ontology annotations
Description: The directed movement of a monoatomic cation, into, out of or within a cell, or between cells, by means of some agent such as a transporter or pore. Monatomic cations (also called simple cations) are positively charged ions consisting of exactly one atom.
Identifier: GO:0006812
Parent terms: is a monoatomic ion transport
Child terms with annotated genes: metal ion transport (120); monoatomic cation transmembrane transport (144)
Aspect: biological process
Evidence codes: IDA direct assay; IEA electronic annotation

Genes annotated directly (1):
- tehA (tellurite resistance protein): acts upstream of or within, IDA PMID:9021204

Genes annotated directly: involved in, IEA (11):
ybaL, cusA, cvrA, fieF, kefC, trkG, trkH, zitB, zntA, kefB, yjcE

Further genes annotated to more specific terms (172):
acrB adeP afuC atpA atpB atpD atpE atpF atpG atpH bcr bfr ccmA ccmB ccmC ccmD ccmE ccmF chaA cirA clcA codB copA CopA(Z) corA
cusB cusC cusF cydC cydD cyoA cyoB cyoC cyoD cysZ dgoT dppA dppB dppC dppD dppF dtpA dtpB dtpC dtpD efeB entS exbB fecA fecB
fecC fecD fecE feoB feoC fepA fepB fepC fepD fepE fepG fes fhuA fhuB fhuC fhuD fhuE fhuF fiu fruA frvB frwC ftnA glcA gltP
gntP hycC hycE hycG hyfB hyfD hyfG hyfI kch kdgT kdpA kdpB kdpC kdpF kefF kefG kgtP kup lacY lldP mdfA mdtK mdtM melB mgtA
mngA mntH mntP motA motB mppA ndh nfeF nhaA nhaB nikA nikB nikC nikD nikE nrfE nuoA nuoB nuoC nuoE nuoF nuoG nuoH nuoJ nuoK
nuoL nuoM nuoN panF pitA plaP pntA pntB pqqU proP putP puuP rcnA sapD satP setA setB setC tdcC tolC tonB trkA uidB yaaJ yagG
ybhF ybhL ybhR ybhS ybjL yccA yddB ydfJ yebZ yfbS yicJ yidE yihO yihP yjbB yobA yrbG zntB znuA znuB znuC zupT
